HP_MACROGLOSSIA
Homo sapiens, MSigDB 2026.2.Hs, Human Phenotype Ontology

Macroglossia. Increased length and width of the tongue. [PMID:19125428]

Exact source: HP:0000158

Members (157):
ABCC8 ACTB AFF4 AGA AIP ALG3 ALG6 ALG8 AMPD2 ARID1A ARID2 ARSB ATP6V1B2 ATRX BAZ1B BUD23 CACHD1 CCDC47 CDCA7 CDKN1C CLIP2 CPSF3 CRPPA CUL4B DLK1
DNAJC30 DNMT3B DUOX2 DUOXA2 DVL1 EHMT1 EIF4H ELN ERLIN2 FAM20A FDX2 FEM1B FIBP FKBP6 FKRP FOXE1 FOXG1 FUCA1 GAA GLB1 GMPPB GNE GNPTAB GNS GPC3
GPC4 GPR101 GTF2I GTF2IRD1 GTF2IRD2 GTPBP1 GTPBP2 GUSB HELLS HESX1 HEXB HNRNPK HRAS HS2ST1 HYMAI IDS IDUA IFT140 IGF2 IL6ST INPP5E INSR IPO8 IYD KCNH1
KCNH5 KCNJ11 KCNMA1 KCNN3 KCNQ1 KCNQ1OT1 KDM2B LAMA2 LARGE1 LHX3 LHX4 LIMK1 LIMS2 LRRC7 MAN2B1 MAN2C1 MBD5 MED13L MEG3 METTL27 MFN2 MT-TE NCF1 NEK9 NKX2-1
NKX2-5 PAX8 PEX1 PIGS PIGW PIK3C2A PIK3CA PLAGL1 POGZ POMGNT1 POMK POMT1 POMT2 POP1 POU1F1 PQBP1 PRKAG2 PROP1 PSMB8 PTEN RFC2 RMRP RNF125 RNU2-2 RNU4-2
ROR2 RTL1 SAA1 SETBP1 SGCG SLC26A4 SLC5A5 SMARCA4 SMARCB1 SMPD1 SNIP1 SNX14 STX1A TBCK TBL2 TG THRA TMEM270 TPO TRA2B TRAF3IP2 TRMU TSHB TSHR UBE3A
UHRF1 VPS33A VPS37D WNT5A ZBTB24 ZFP57 ZFX
